periventricular stratum of PO1
Mus musculus (genes given as human orthologs), Harmonizome dataset Allen Brain Atlas Adult Mouse Brain Tissue Gene Expression Profiles

Set type: tissue
Association: gene-tissue associations by differential expression of gene across tissues
Measurement: gene expression by in situ hybridization

High expression (770):
PRPS1L1, CHEK1, LINS1, ARHGAP4, ESR1, MC4R, SPINK1, ANKRD65, P2RX1, CYB561A3, ZBTB14, IL4I1, TP73, MZT1, APOA1, OR9A2, ZSWIM2, PUDP, MYD88, PPM1M, MZF1, PGD, GTSF1L, GPR87, MARCHF7,
TBCK, RBM6, TBCE, CD38, BAHCC1, SETD5, SPCS2, RFTN1, COMMD8, ACO1, DSCC1, OXT, GRIK1, P3H3, PGC, RPL10, TIAL1, C10orf90, C19orf44, CREB1, CTNNA3, PABPN1, CASD1, COQ8B, HTR4,
ACADVL, CALCR, CHDH, VKORC1L1, ENO4, BACE2, DERL2, NCOA5, GAL, YME1L1, NGB, PRKCSH, FGF23, GPC3, NFRKB, PARP8, DDOST, DISC1, CBX7, RAB4B, GPR101, INTS8, TMEM9, VAX1, SAR1A,
S100PBP, TMX4, NUP88, MEST, FNDC9, GNRH1, FHL1, C3orf18, ASTN1, AMY2B, AGPAT1, KLHDC8B, EXOSC6, CCDC180, MTNAP1, GSX1, PGR, SNTB2, RBBP6, SHISA2, PRPF6, SPAM1, USP11, PIAS4, TXNIP,
BRS3, HESX1, RNF133, ARHGAP27, TMEM222, IQCB1, WSB1, ACOT8, NMUR2, PSMB11, CDK4, UNC45A, CAV3, RHBG, QPCTL, RPL35, PCDHAC1, PDIK1L, VAV1, DNAJC11, XIRP1, NUP205, POLQ, RXFP3, HOOK2,
CYP24A1, PCDH17, RNF215, PDGFRA, HEATR1, RBM14, ODF1, RNF25, EXOC3, NGFR, CLPP, GPLD1, RPN2, STARD3NL, PDIA6, VPS51, BCL2A1, P2RY6, EPS8L2, ATG4A, AQP5, LRRC36, KDM5A, ASB15, MUC15,
ABCB10, CNTNAP2, ICA1L, CLIP2, ZFP57, BPIFA1, TP53BP1, TTLL8, GPR17, UQCC2, GEM, SNX33, SGCG, CLCA2, PBX1, TTLL3, CDCA7, ERP44, ILF3, DDX19B, ITIH3, IGBP1, P2RX3, FIS1, OVCA2,
TMX1, C12orf60, ALDH4A1, EIF4E3, C1orf54, MAGEH1, MSLN, TMCC3, INS, TOM1, ANGPTL7, ARMC10, CD300LD, LPAR5, THSD7B, SLC25A13, CASP4, NUDT16, DYNC2H1, RNPC3, CWH43, ADAMTS12, ORMDL3, SLC68A1, COL23A1,
EFNA5, RCN1, RBM4B, TMEM212, VSIR, CPB2, NTS, TCEA2, NPHP3, ZFR2, ZSCAN20, SFXN1, SPATA24, POU2F2, GNAI2, C14orf180, GC, ACTRT2, CLOCK, LMBR1, ANKRD39, ZMYND15, XPO6, TMEM138, PRPF19,
CD300C, MINAR2, RPS12, AR, LCA5, LY6H, AHCY, GNL3L, ERMAP, NMU, PPP1R14C, PKD2L2, ABCB7, DNAJA4, CCDC82, ZNF652, XPO1, ITGA2B, PIERCE2, KCNK16, CPLANE1, CNN2, TMPO, ANKMY2, STPG4,
ASB9, SND1, CAPN7, NYNRIN, GOLGA5, PDSS1, EPX, TBK1, PNOC, ASB4, DLK1, PLA2G6, ORC5, XRCC2, RAB3B, GRTP1, OPRK1, ELP2, ASIC3, BLOC1S2, CMTR1, SEC61B, ZNF606, ZNF43, CD8B,
HOXA3, NPEPPS, EPYC, PTDSS2, BMP10, ACMSD, NLRC5, SH3BGRL, ADISSP, TSPAN10, USP37, KCNE3, HNF4A, CSPG4, C16orf54, SCML4, FAM90A1, LOC728763, KLHL36, PAK3, USP43, SPMAP1, RFXANK, TMEM164, ANKRD13D,
TRIB3, SCARF1, MSS51, DICER1, FGFRL1, GTF2H2, TRAPPC2L, FZD2, AMIGO1, PLPP7, USP24, TMEM209, HAP1, NR2F2, EFCAB9, TRAF3IP2, GNL3, AATF, UGT2B17, ERBIN, TSLIG2, ATXN7L3B, TARBP2, AWAT1, SPINT2,
LRRC72, MTHFR, UTS2, CNGA4, SARAF, SZRD1, SLC5A8, DPY19L4, FSTL5, POLR2D, NFATC3, SKAP1, THOC3, STARD4, TYMS, ALDH16A1, NTSR2, SP4, ACOXL, OR11H6, EEF1D, CENPM, PRELID1, ATP13A5, RNASE9,
ADGRG1, N4BP1, FHL5, MCM8, AK2, ZNF91, PODXL2, MDC1, ACY1, PACC1, ABCD1, ALKBH8, AVP, GAD2, TRA2B, PRMT2, FGF17, ETNPPL, DOK2, SAMSN1, TFCP2, GSTP1, ERP29, DMTF1, LHX6,
UCKL1, YTHDC1, GET1, CCSER1, TM4SF20, PSEN1, LRP1B, ATP13A4, LAD1, LFNG, HORMAD2, FLJ22184, EBF2, DNAJB9, ASCL1, LPAR3, ADCY6, AAMP, TRH, DNAAF5, TMEM106C, NKG7, ADAM29, BBX, VAT1,
VPREB3, FGF14, OMD, SHROOM1, KCTD10, SDC4, BCAP29, CHORDC1, UGDH, AGBL2, PRDX4, KIAA1328, NENF, ARL4A, TM2D3, HSPA13, PHYH, CCNB3, FUT7, TRAT1, GALNTL6, POF1B, PPWD1, QNG1, CST5,
SWI5, LIMS2, KISS1R, NTAQ1, IDH2, FLCN, AASDHPPT, OR52I2, BNC1, SPMAP2L, ZNF595, CYP21A2, DISP3, MLST8, TRHR, CD99L2, MAN2C1, CYP2J2, BAIAP3, PCDHA11, PARD3B, ECI2, CTDP1, FBXO10, PLEK,
MYLIP, IFITM3, POMGNT2, ALOX15, SYT10, DCAF7, CEMIP2, FAM120C, KLHL21, HDAC6, TCF3, UTP15, ELMOD3, RPS3, SRSF3, SAMD14, SLC71A2, EDC4, KISS1, CLDN5, ETV4, BLCAP, UBE4A, DYNC2LI1, ARVCF,
MAGED1, CADM1, BCL3, DPP3, ZNF467, DDX50, WDR46, LZTFL1, IRX4, FRAT1, FSCN2, DNTT, GPAT3, NXPE2, ANKRD2, PRLR, LRPAP1, CCDC15, SNAPC1, FAM20B, ANGPT1, MKLN1, POPDC3, MAP1S, KLF15,
KCNH6, CROCC, FGFR3, CRH, ATG2B, DYNLRB1, TMEM179, MYOCD, COQ4, PTBP1, PCYOX1, ACER3, TMEM175, REST, PGRMC1, RPL23, METTL1, ZNF483, CDH4, MTARC1, LRFN5, AKR7A2, SLC10A7, SPEF2, CELSR3,
NOP16, ZMYM4, ZNF565, SAP18, SLC22A17, TRPC5, RNF183, SLC33A1, GSTZ1, PGGT1B, RAB9A, HDAC2, SHC1, FAM193A, METAP1D, EXOSC7, SCARB2, HYOU1, KCTD20, TMEM190, PLD3, UNC5D, SEC61G, ISG20L2, GSTM3,
PHKA1, MESD, ARL10, ADAM28, MARVELD1, DLEC1, CPA4, ADRM1, MYO1H, ATRAID, GAP43, HAUS4, PAM, SLC17A9, GALNT16, DRC11, KRI1, NOS2, NPHS2, CLEC7A, LOC728392, MEOX2, PCSK1, TNPO1, NIPAL2,
VPS28, GRHL2, MRGPRE, ARRDC1, NEU4, NUDCD1, PEG10, POLE, PATZ1, GNB2, HSD17B1, PEX5, BLTP1, GTF2I, NGRN, CTSS, HAUS6, LYRM2, SLC15A4, GON4L, HK2, SYT4, TKT, KLF4, SPAG16,
C1D, RAB3GAP2, GTF3C2, STX17, NKTR, LANCL3, PIGV, PRMT1, LBX1, SMIM3, STAU2, GPR171, CDH5, GBX1, EMC6, CEP55, RABIF, KLHL18, C19orf38, ACVRL1, CACNA1D, BUB3, OTP, ZNF341, NLGN2,
CYP4F22, GLG1, ZC3H14, RAB9B, MRPL50, SLC14A2, ZFHX3, BTLA, FAM178B, DNMT1, GABRG1, AS3MT, GUF1, TERF1, RHBDL1, AGBL1, SCRIB, EPB41L4A, LGALS8, TMEM183A, SYNE2, AMPD2, CRELD2, MFAP2, PEX12,
FXYD6, TRMT2A, NUF2, CASTOR1, TSHZ2, SPAG11B, PCDH18, SRD5A1, MAFK, ECT2, MTMR6, PTPRH, PDXK, P4HA2, TRPM7, TMEM215, RPS25, RPS6KA4, ABRACL, B4GALT3, RPS21, ASL, NADSYN1, CST11, FTCD,
UTP18, SCG2, LMAN1L, CIB2, MTTP, CTRL, ELFN1, MAST1, DONSON, SLC35F5, NXF1, LSM14A, RPN1, TAFAZZIN, RNF224, CHCHD3, CASP6, KLHDC10, POU5F2, GREB1, ACRBP, ALX3, SLC35A4, RAB44, DCTN1,
MYOF, CDH23, PROC, ZNF692, EPM2AIP1, TEKT4, CCDC27, TMBIM4, CXCL10, SYNPO2L, ART5, SPAG7, RIMKLB, FAM174C, PRSS45P, ZNF280D, FERMT1, CHST7, NRP1, AGER, GKAP1, ZFYVE27, CDK2, NEO1, HACL2,
SCNN1A, KCNMB1, PCDHA10, ASNSD1, ITGAM, ALDH3A1, VAPB, ANKRD24, MESP1, GUSB, TDRD1, GOLM2, APOA2, FOXD4, CRB1, ILK, RPS27L, E2F5, ABHD8, STK25, IPO9, METTL25B, USP27X, COL4A3, LRTM1,
AK7, FGF2, TEX22, DDX39A, GPR146, NNAT, TMT1A, SRSF1, SSBP4, POT1, SLC13A1, C1GALT1C1, TPO, SLC32A1, SRFBP1, PILRA, ZDBF2, PCDHGC4, SOX2, OR8H1

Low expression (807):
CEP85, B3GALNT2, PLEKHO1, MFAP4, FAAP24, BFSP2, CLDN18, LDHC, WARS2, HOXC5, GTF2A1L, DDX51, C1QL4, TK1, TMEM87A, ZBTB26, CCDC93, LKAAEAR1, DSN1, OSBPL7, MORN5, NUP155, FGD4, C1QTNF12, MON1A,
TEX30, FBXO48, ZNF277, SLC29A2, TAF7L, OFD1, CCNI, AFF1, DMGDH, HPS6, TNKS2, HYCC2, ITGAX, DNAH14, VSIG1, NOX1, RABGEF1, POLR2J, HOXD1, UNC50, ZIK1, TMC5, ZBTB43, POLR1B, STAT5A,
LUZP2, IFNB1, DOK4, NIM1K, INSR, PHF21A, EN1, CBY2, ADAMTS17, RCOR1, SNF8, MRPL55, SAPCD2, DBH, MED20, LRG1, ZNF322, NUP210L, NKAIN1, SECISBP2, GPBAR1, PLA2G2E, UBE2R2, B9D1, BRI3,
TLX3, LPXN, DNAI1, MTCH2, TOMM22, F5, AQP11, LARP6, KIF1C, KIF20A, KIF6, ADAD1, WNT10B, EFR3A, BCDIN3D, KRT39, DPP7, TRIM38, LIPF, DAPK3, ANKRD12, CXCR6, GCDH, NLRP6, SARM1,
CIMIP2B, FCRL1, ARL14EPL, TAPT1, PSCA, IL9R, ZC3HAV1, PARG, SERTAD3, RBFA, MSL1, CIPC, FAM124B, RRAGA, RNF112, C6orf47, TRMO, B3GNT4, MTERF1, ACOX2, TUT4, FAM89A, TMEM220, TCF19, OLIG3,
ARB2A, TREML2, DTX2, YBX3, MRPL53, POLR1C, TENT4A, GXYLT2, KCTD18, TFIP11, SLC37A2, OR51I1, TEP1, IL12B, DDX21, YTHDF1, CTR9, CHCT1, TRIM54, MTUS1, DHPS, NECAB3, EME1, ENO1, POLA2,
ARSA, CHRNA5, FBXL9P, DDX49, PANK1, ABTB2, SSNA1, FHIP1A, DIRAS2, C8orf82, ULK4, CRISP1, NPM2, DENND1C, NOTCH1, CCDC43, ADIPOR1, BRAF, TMEM184C, ERI2, MUCL3, SCNN1B, SLC4A10, GRINA, WDR70,
WDR73, NCAPD3, ATP5MC1, NTNG2, ROBO4, NDUFB3, CACNB4, PLA2G2D, LYPLA2, THEM4, MTPAP, TBX19, TTC21A, POLI, ZNF526, CCDC102A, ARHGAP9, SUN1, CORO1B, C2CD3, TAS1R2, GTF2E1, PRM3, SEC14L4, CLDN17,
KAZALD1, JSRP1, KIF21B, ZNF275, HPS3, MLYCD, MBD1, ABCB6, FBLN5, NUDT12, TBX22, WDR89, TANGO6, ZNF558, UBXN2B, GPR4, TUSC1, SNX7, ACY3, IKZF5, LIAT1, TOPBP1, TREH, YOD1, RNF181,
SLC7A8, LOC728637, FBXW5, UBE2B, LOC101928761, DCBLD2, TTC23, POLR3A, SP1, AMZ1, RPA3, NCAPD2, YRDC, IQUB, GNB5, TUFM, MRPL57, PRSS36, UCP3, PPM1L, PLAA, ALG10, AHR, LRBA, GDF7,
KCTD15, DHX37, SYTL1, CALU, STAP1, SPATA4, NMRK2, UBAP1, TPX2, LYST, EPG5, ZFAND1, ROBO2, HEATR3, IL12RB1, MYBPHL, CHRD, FBXO41, FITM2, CPD, ORC1, TDRD9, COASY, TMEM102, CLEC4F,
NCKAP1, SPATC1, MICOS10, IGFBP6, PRDM15, ARHGEF2, NDUFB6, APBB2, MYO6, CHMP3, SCEL, COPS9, MATN2, CAPN1, DSP, VWA5B1, WDR76, CDK5RAP2, PSMD7, ZNF235, STK39, SUSD1, SPDYA, ZNF780B, GAS2,
REN, TTC9, TXNRD3, ACOT9, ISCA2, ARHGAP44, HIGD1C, TMEM177, MRPL16, NACC1, MAP1LC3A, SYTL2, PIRT, CLMB, KRT1, COXFA4, TTLL7, MSH3, PPIL4, CARNMT1, H2BC18, RXRB, NPAS3, PPM1H, INTS6L,
ZNF704, KLHDC7A, DCP2, UBE2G1, ESF1, RGS6, SLC3A2, ZNF326, UBALD2, RIOX1, ZFC3H1, GPR155, MICU1, TRIM33, SORT1, RHOJ, RBM41, ITIH4, DDHD2, ICA1, SOAT1, LYSMD2, SAMD15, ERF, WDR19,
KLHL30, ME3, ZNF638, CEP43, UPP2, IPPK, RAB3IP, C16orf78, GAREM2, KCNJ11, ACBD6, KRT35, VSIG10, GLRA4, DDX4, MAP1A, ELOA, PSRC1, SSTR3, SCAMP2, YPEL5, NUAK2, ATXN7L3, GRAP, BCL2L13,
DGLUCY, G2E3, POU4F2, CIAPIN1, TMEM243, F13B, GM2A, IGLON5, RTF2, PLA2G4D, FAM163A, EXOC2, CAPN3, KLHL27, CUL3, TRAF3, NEUROD1, TRAK1, RP1, SEC23IP, YTHDC2, TMEM106A, CDS1, SNAP23, RIMS1,
TXNL4B, SLC41A1, COX17, CCDC134, BLZF1, CDKL3, TMEM107, SERF2, UBA3, TRNAU1AP, REL, DUSP29, NDUFA9, KMT5A, SEPHS1, NRN1L, SPRY3, TMEM62, ZDHHC24, TBC1D12, CKM, TAS2R38, ADCK2, MOB3C, KRT77,
KRT6B, PC, GARRE1, HEXA, ARL6IP6, DRG2, ITGA7, FGFR1OP2, SPAG9, OR51T1, SGF29, F11, HEBP1, TEPSIN, SMG8, FBXL15, MCM2, NSRP1, TRIML1, POLE4, TMPRSS12, PELP1, KLF8, LRRK1, INSYN1,
ETV1, DDX10, EDN3, C1QTNF5, TUBB1, ZBTB18, PWWP3B, CABCOCO1, TNFSF12, HAO1, DDX46, RAB11B, SCX, SPA17, MAN2A1, CDCP2, ATP2B2, CD164L2, GLT8D2, PEX16, CLIP1, EPN3, PEBP1, GLI2, FES,
ARAP2, ABCA5, EPPK1, NR6A1, SLC60A2, PYROXD1, S100A8, PFKFB1, NDUFA3, P2RX5, KRT18, YIF1B, TFDP2, ZBTB38, CISD3, ABRA, BUD23, PRCP, ANAPC11, PARP1, VCPIP1, RSL24D1, SFTPD, BABAM2, DAB2,
PPP2R3C, ITPKB, ASAP1, PLSCR5, PTPN3, JAK3, NOL9, ASPRV1, KCNJ3, RARB, ZNF180, MIEF1, SRSF9, TGFBRAP1, STARD9, MYBL2, SORD, EBAG9, INSM2, SMARCC1, MAP7D1, MPV17, ZNF354C, SUGCT, DLC1,
COMMD9, HARBI1, CYTH1, PKD2, NKAP, PPFIA1, SLU7, FYCO1, CD8A, CDC42BPB, RWDD4, SKIC3, C1RL, FUT2, ZBTB25, MRPS33, SOCS4, CRIPT, PDGFA, ARHGAP10, CITED2, INPP4A, SEPTIN1, RPS6KA3, AGMAT,
EXTL1, HDHD3, VGLL4, RANBP17, TBC1D32, ZNF646, USP42, CYP2R1, FOXI2, NAALADL1, ELP4, IFT20, SPATA33, ESRP2, CFAP276, SPIRE2, EEF1AKMT1, ORC6, NAIF1, IMP3, NUMB, TGFBR3, SCUBE1, SLFN12L, SYN1,
SHISA4, KLHL12, BFSP1, SH3GL2, ADGRF3, MSL2, AGPS, CSGALNACT2, GSKIP, DLGAP3, LHPP, TYMP, HNRNPH2, PGBD5, DNA2, CACTIN, ZFP2, TMEM165, LEMD3, ZNF507, FTH1, C11orf87, PIF1, MED18, FAABTP,
HSPB6, GGT6, TRAPPC6A, HOXB9, TENT5D, SALL2, GDF11, FOXN2, RANBP3, ZNF707, NAT8, RNF126, SLC25A36, COQ10A, METRNL, IRF4, VIPR1, PPP2R2D, AP5Z1, NOTUM, SLC35D3, KLK7, DBNDD2, TMEM154, SERINC2,
MCAT, EVC2, DMRT1, HTR2B, RAP1GAP2, RAB8A, CLDN22, NKAPL, GPATCH2, PDZD8, NDUFAF4, TOP1, POPDC1, TSFM, LOC390937, R3HCC1L, CEACAM19, OTUD4, ZBTB45, RAPGEF2, SUN2, KIAA0825, POLR3G, ACTA1, CCDC87,
POLR3GL, STEAP4, TXNL4A, ABCB9, C10orf71, SCN1B, JAK2, LLPH, SESN2, HTRA4, CNDP2, RAMAC, S100A13, CLEC16A, CNST, MAD2L1BP, DDX56, USP49, CYB5R4, TXK, KLC4, TOB2, GFOD1, LYSMD1, CRTC1,
FNBP4, COG6, BRAP, AIFM2, FNDC4, CCDC85B, POLG2, THEM6, TMEM208, C3orf62, SNPH, NAPG, ABCE1, P2RX2, XAF1, HDAC4, SAMM50, IBTK, ABHD16B, SHB, PIGB, TYK2, TOMM34, CBX4, TRIM17,
LATS1, PRKAA2, SLC35G1, LRRC61, PLAT, TMEM260, PGBDF, MLXIP, DHX36, PKLR, TEKT5, FBXO31, BOLA3, GPR152, CADM3, TTC33, MAK16, F2RL3, TRIM50, SMIM1, SLC2A3, DHRS7B, TDRP, NOL8, EYA1,
KCNA1, UBA1, IWS1, CELSR2, TRIAP1, MCTS1, AIMP1, UBXN7, FAM107B, C16orf86, CDV3, UBXN1, RNF220, CENPC, BDP1, PABPC1, NDUFA10, EI24, ZNF592, WSB2, NELFB, RETREG3, PATJ, UBE2D2, PRX,
LARP4B, SLC25A22, C1orf159, CIT, TMEM168, BNC2, VSIG8, CIITA, CNGA1, CTDNEP1, KCTD14, DGKI, NCF4, CYFIP2, RABEP1, TMEM151A, PCCB, MRGPRF, MAD2L2, PLXDC1, MORC4, SLC30A3, FUT9, ATG4C, PAPLN,
MIA3, SACK1E, GLT1D1, CCDC68, C8orf74, RASSF4, CNOT11, FAM216B, CYP4F12, PMM1, VAV2, SV2B, ZNF787, SHBG, ROBO3, CNNM1, RARRES1, FOXRED2, CD40LG, DDX54, PORCN, CYP4F2, TSC22D2, MME, UROS,
OR1N2, LOC100129520, ADAMTS7, SLC25A33, RNF157, GANC, BMS1
